Organism: Mus musculus
Source: miEAA, miRTarBase mature

microRNAs (1):
- mmu-miR-124-3p

microRNA set: Glipr2
